Gene set: Viral infection
Species: Homo sapiens
Database: Enrichr library PheWeb 2019
Set type: genes mapped to variants associated with a trait
Resource: http://pheweb.sph.umich.edu/

Genes (23):
- AIG1 (androgen induced 1)
- ARPP21 (cAMP regulated phosphoprotein 21)
- DEFA6 (defensin alpha 6)
- DHRS2 (dehydrogenase/reductase 2)
- DLX3 (distal-less homeobox 3)
- DPPA2 (developmental pluripotency associated 2)
- EGLN3 (egl-9 family hypoxia inducible factor 3)
- ELAVL2 (ELAV like RNA binding protein 2)
- EXD3 (exonuclease 3'-5' domain containing 3)
- FTO (FTO alpha-ketoglutarate dependent dioxygenase)
- IGSF21 (immunoglobin superfamily member 21)
- ITGA3 (integrin subunit alpha 3)
- JADE2 (jade family PHD finger 2)
- MAP6 (microtubule associated protein 6)
- OR2K2 (olfactory receptor family 2 subfamily K member 2)
- PCDH15 (protocadherin related 15)
- PCDH17 (protocadherin 17)
- POLD1 (DNA polymerase delta 1, catalytic subunit)
- PRR20A (proline rich 20A)
- PRR20E (proline rich 20E)
- RNF216 (ring finger protein 216)
- RP11-41O4.1
- USP45 (ubiquitin specific peptidase 45)
